# retromer, tubulation complex

Organism: Candida albicans SC5314
Source: Gene Ontology annotations
Aspect: cellular component
Evidence codes: IBA biological aspect of ancestor

The dimeric subcomplex of the retromer, believed to be peripherally associated with the membrane. This dimeric complex is responsible for remodeling endosomal membranes to form a tube-structure to which cargo molecules are selected for recycling. The budding yeast complex comprises Vps5p and Vps17p, and may contain multiple copies of a Vps5p/Vps17p dimer. The mammalian complex contains SNX1 or SNX2 dimerized with SNX5 or SNX6.

Genes annotated directly (2):
- VPS17 (retromer subunit): part of, IBA
- CAALFM_C406650WA (sorting nexin 1): part of, IBA

Identifier: GO:0030905
Synonyms: heterodimeric membrane-deforming retromer subcomplex; retromer complex, outer shell; SNX-BAR dimer
Parent terms: is a membrane protein complex; part of retromer complex
